# Loratadine H1-Antihistamine Action

Organism: Homo sapiens
Source: PathWhiz, Enrichment Map gene sets

Genes (8):
GNAQ GNB1 GNG2 HRH1 ITPR1 NFKB1 PLCB1 PRKCB

Identifier: PW061144
